Organism: Homo sapiens
Source: Alliance of Genome Resources disease annotations
Evidence codes: IAGP association of genotype and phenotype; IEA electronic annotation

Associated genes (1):
- CNGA1 (cyclic nucleotide gated channel subunit alpha 1): implicated, IAGP | implicated via orthology, IEA based on Cnga1 (Mmu)

Disease: retinitis pigmentosa 49
A retinitis pigmentosa that has material basis in mutation in the CNGA1 gene on chromosome 4p12.
Identifier: DOID:0110377
Synonyms: CNGA1-RELATED RETINOPATHY; progressive retinal atrophy, CNGA1-related; progressive retinal atrophy, due to CNGA1; RP49
Parent terms: is a retinitis pigmentosa
